Set: organism osmotic stress response variant WBPhenotype:0000876
Species: Caenorhabditis elegans
Database: WormEnrichr library Phenotypes WormBase 2018
Set type: genes associated with a phenotype

Genes (26):
cdr-1 clec-13 clec-15 dpy-9 elt-3 fat-6 gck-3 gcy-28 hgo-1 hsp-12.3 hsp-12.6 hsp-70 lea-1 mua-6 nceh-1 osm-11 osr-1 pmk-1 rab-6.1 spp-21 T19B10.2 tps-1 tps-2 ttc-36 unc-23
wnk-1
